RELB (RELB proto-oncogene, NF-kB subunit)
Homo sapiens, ChEA3 tissue library, brain

Content: genes co-expressed with the factor in samples of this tissue

Co-expressed genes (300):
SMIM21, YBX3P1, TAGLN2, GJD3, PIEZO1, CAVIN1, S100A16, NIBAN2, ACTN4, SQOR, EHBP1L1, WDR1, TLN1, ZNF652P1, PFN1, SBNO2, PXN, MYOF, P4HB, SLC4A2, SHC1, PKM, MYO1C, IRAK1, ITPR3,
ITGA3, SDC4, ADAM15, ZYX, TGFB1, MYH9, S100A11, XXBAC-BPG246D15.9, GRN, PKN1, RHOC, GALNT2, TGM2, CAPN2, ACTN1, KRT7, RHOD, QSOX1, EVA1B, AREG, TNFRSF12A, KRT80, PLAU, C19orf33, FLNC,
CDC42EP1, SLC7A5, ECE1, PLP2, LAMB3, LRP10, FLNA, CD151, CTSZ, LASP1, SFN, TSPO, TAP2, MSN, TICAM1, HLA-C, ARHGDIA, KIFC3, EIF4G1, TCIRG1, GIPC1, LOXL2, RYKP1, MT2A, EIF5A,
G6PD, CDKN2A, LGALS1, FLII, EHD2, PPAN-P2RY11, RAVER1, OSMR, FURIN, SEC61A1, RAB1B, CAPN1, GANAB, CALR, MAF1, PLEKHG4, KRT8P18, ZNRF2P1, LRRC59, SQSTM1, KRTAP2-3, CERS2, CSF1, ICAM1, ITGB1,
HCG4P7, PLOD1, IGFBP7, ARPC1B, CTSD, NDST1, BHLHA15, ABHD16B, EFEMP2, FOSL1, MYEOV, SLC12A4, LAMP1, ZBTB45P2, NFKB2, NKX2-8, FXYD5, RRBP1, CYBA, ASPH, PERM1, LIF, S100A10, HLA-A, GPRC5A,
RP11-1O7.1, S100A6, FOSL2, BSG, MMP14, MVP, DHCR7, COPZ2, NCLN, PLOD3, FLNB, MGAT4B, TPM4, PRKCSH, SLC1A5, PVR, ANXA1, ABCD1, KIRREL1, CAPG, TGFBR2, MT1B, PDIA3, ITGA5, CTAGE8,
HLA-B, TRAF6P1, P2RY2, ZBTB7B, SLC43A1, PLEC, CAV1, MYDGF, IER3, TXNRD1, TIMP1, BCL9L, PKP3, NACC1, SLC52A2, NNMT, PLEKHN1, FBXW5, EMP3, TXNDC5, TUBB4B, CLUH, PPIB, MCL1, DLST,
MST1R, ENG, CAPNS1, MYL9, GJB3, CLIC4, TSSK5P, HLA-DRB1, MAPKAPK3, TPP1, ZC3H12A, TMEM54, MT1E, STEAP3, TOR4A, PSMD2, HMGA1, ADGRE5, DAPK3, SURF4, NT5E, CHPF, TFE3, ACADVL, FN1,
ALDOA, PLOD2, SCARF2, B2M, LY6E, IL24, FSTL3, PTGER4, SLC16A3, MFSD12, NUCB1, SRXN1, RPS6KA4, CTSL, ANKRD52, TMCO4, CST6, COL6A2, HDGF, ATAD3A, SPSB1, TMEM238, GAL, NOL6, RAB5C,
CHPF2, CHTF8, LAMC1, TMBIM1, KCNN4, HLA-E, NR1H2, ELMO3, MFGE8, CDKN1A, RP11-573D15.1, SMOX, MT1L, EMP1, DRAP1, SERPINE1, RPS2P5, SYDE1, SPOCD1, NPLOC4, CTSA, RRAS, CLEC2A, EPS8L2, FASTK,
EIF3B, GPAA1, LGALS3BP, TRIM47, PARP10, TRIM28, ADRM1, INTS1, RP5-984P4.1, TPD52L2, HDLBP, CD109, COL4A2, CSPG4, LAMB1, RIC8A, CAP1, PEX7, ARHGEF1, RPN1, TAP1, COPE, RTL3, MARVELD1, PSMB8,
PIGT, AKT1, SECTM1, TMED9, LTBP3, ERGIC1, PFKP, SHISA5, TRIM25, IL15RA, TMEM259, ESYT1, MMP2, PLXND1, PPP6R1, FOXL1, ISY1-RAB43, AL513122.2, BCL3, AGRN, RPL23AP97, ELOVL1, RP13-1032I1.10, VCL, ITGB3
